Organism: Xenopus tropicalis
Source: Gene Ontology annotations
Aspect: molecular function
Evidence codes: IBA biological aspect of ancestor

Genes annotated directly (2):
- mutyh (mutY DNA glycosylase): enables, IBA
- ogg1 (8-oxoguanine DNA glycosylase): enables, IBA

GO term: 8-oxo-7,8-dihydroguanine DNA N-glycosylase activity
Catalysis of the removal of 8-oxo-7,8-dihydroguanine bases by cleaving the N-C1' glycosidic bond between the oxidized purine and the deoxyribose sugar.
Identifier: GO:0034039
Synonyms: 8-oxoG DNA N-glycosylase activity
Parent terms: is a oxidized purine nucleobase lesion DNA N-glycosylase activity
